Set: Nemaline Bodies
Species: Homo sapiens
Database: Harmonizome dataset DisGeNET Gene-Phenotype Associations
Description: Nemaline rods are abnormal bodies that can occur in skeletal muscle fibers. The rods can be observed on histological analysis of muscle biopsy tissue or upon electron microscopy, where they appear either as extensions of sarcomeric Z-lines, in random array without obvious attachment to Z-lines (often in areas devoid of sarcomeres) or in large clusters localized at the sarcolemma or intermyofibrillar spaces. (Human Phenotype Ontology, HP_0003798)
Link: https://www.disgenet.org/browser/0/1/0/C3808039
Set type: phenotype
Association: gene-phenotype associations curated from genetic association studies
Measurement: genetic association by data aggregation from genome-wide association and other genetic association studies

Genes (15):
- ACTA1 (actin alpha 1, skeletal muscle)
- CFL2 (cofilin 2)
- KBTBD13 (kelch repeat and BTB domain containing 13)
- KLHL40 (kelch like family member 40)
- KLHL41 (kelch like family member 41)
- LMOD3 (leiomodin 3)
- MYO18B (myosin XVIIIB)
- MYPN (myopalladin)
- NDUFB3 (NADH:ubiquinone oxidoreductase subunit B3)
- NEB (nebulin)
- PYROXD1 (pyridine nucleotide-disulphide oxidoreductase domain 1)
- RYR1 (ryanodine receptor 1)
- TNNT1 (troponin T1, slow skeletal type)
- TPM2 (tropomyosin 2)
- TPM3 (tropomyosin 3)
